positive regulation of glial cell proliferation
Homo sapiens, Gene Ontology annotations

Any process that activates or increases the rate or extent of glial cell proliferation.

Identifier: GO:0060252
Parent terms: is a positive regulation of cell population proliferation; is a positive regulation of gliogenesis; is a regulation of glial cell proliferation
Regulates: positively regulates glial cell proliferation
Child terms with annotated genes: positive regulation of Schwann cell proliferation (2)
Aspect: biological process
Evidence codes: IDA direct assay; IEA electronic annotation; IGI genetic interaction; IMP mutant phenotype

Genes annotated directly (6):
- IL1B (interleukin 1 beta): involved in, IGI with TNF (results in division of microglial cell; results in division of astrocyte) PMID:1752215
- IL6 (interleukin 6): involved in, IDA (results in division of astrocyte) PMID:2104886
- MIR125B1 (microRNA 125b-1): involved in, IMP (occurs in astrocyte) PMID:20347935
- PRKCH (protein kinase C eta): involved in, IMP PMID:10806212
- PRKCI (protein kinase C iota): involved in, IMP PMID:21419810
- TNF (tumor necrosis factor): involved in, IGI with IL1B (results in division of microglial cell; results in division of astrocyte) PMID:1752215; IDA (results in division of astrocyte) PMID:2104886

Genes annotated directly: involved in, IEA (9):
- E2F1 (E2F transcription factor 1)
- GFAP (glial fibrillary acidic protein)
- LTA (lymphotoxin alpha)
- LYN (LYN proto-oncogene, Src family tyrosine kinase)
- MYB (MYB proto-oncogene, transcription factor)
- PLAG1 (PLAG1 zinc finger)
- PPP1CC (protein phosphatase 1 catalytic subunit gamma)
- SLC7A5 (solute carrier family 7 member 5)
- TSPO (translocator protein)

Further genes annotated to more specific terms (2):
- MIR221 (microRNA 221)
- MIR222 (microRNA 222)
